Phenotype: dwelling reduced
Species: Caenorhabditis elegans
Database: WormBase phenotype annotations
Description: Animals exhibit a decrease in the low-speed/high turning movement that usually restricts them to a confined region compared to control.
Identifier: WBPhenotype:0002318
Parent terms: is a foraging hyperactive; is a dwelling variant

Genes whose perturbation gives this phenotype (7):
- pdl-1 (Phosphodiesterase delta-like protein): (allele) WBPaper00043908
- cat-4 (GTP cyclohydrolase 1): (allele) WBPaper00043908
- C27H5.9 (ncRNA): (allele) WBPaper00043908
- gpc-1 (Guanine nucleotide-binding protein subunit gamma): (allele) WBPaper00043908
- C27H5.10 (ncRNA): (allele) WBPaper00043908
- odr-3 (Guanine nucleotide-binding protein alpha-17 subunit): (allele) WBPaper00043908
- tdc-1 (Tyrosine decarboxylase): (allele) WBPaper00043908
